Transcription factor: TGIF2 (TGFB induced factor homeobox 2)
Organism: Homo sapiens
Source: ChEA3, ReMap ChIP-seq library
Content: genes near the strongest ChIP-seq peaks of the factor, merged over experiments

Putative targets (1452):
MIDN, CIRBP, ATP5F1D, CIRBP-AS1, IRF2BP2, CBARP, FAM174C, ASPSCR1, MIR3193, ID1, LRRC45, DUSP1, CENPX, ABALON, BCL2L1, MIR22HG, WDR81, SLC16A3, ZNF512B, H3C4, MIR22, H2AC7, H2BC7, FOXQ1, H4C4,
VAMP5, H2BC5, ZNHIT2, MIR6787, RNF181, LINC02288, TM7SF2, H1-4, MOGS, WBP1, USP39, PIM3, MRPL49, IRF2BPL, FAU, HLF, TMEM150A, UCKL1, SERPINF2, FOXF2-DT, INO80B-WBP1, INO80B, SAMD10, MIR6821, RAC3,
ZNF367, IER3-AS1, FLOT1, NHERF1, MIR3615, TLCD2, IER3, TRIM41, MIR4638, MRPL53, NR1D1, PRPF6, NOTUM, H4C5, FASN, AURKB, CHKA, LINC00184, SLC33A2, EFNA2, MIR3190, MAF1, CYC1, H2AC6, DEPP1,
BBC3, H2BC4, UCKL1-AS1, MIR3189, H2BC6, TRIM7, LINC00324, SKIDA1, GPT, DDIT4, LINC02481, DDIT4-AS1, MLLT10, SNHG32, ANXA2R, SNORD48, MSL1, GDF15, TUBB, S100P, HLA-DMA, SNORD52, BRD2, DDAH2, GRB7,
H2BC3, RN7SL353P, LDLR, PRR3, H2AC4, H3C3, GNL1, MIR6751, WDR97, CLIC1, H3C2, ZMYND8, MSH5, RPS2, TTC31, SNHG9, SNORA78, LINC01962, MSH5-SAPCD1, MIEN1, SHARPIN, C6orf136, MDC1, CCDC142, HSPA1B,
RNF151, HEXIM1, SNORA64, CCDC57, SNORA10, RN7SL126P, IGFBP1, USP3, CSNK2B, TBL3, SLC7A6, MAP1LC3B, DCXR, RECQL4, H1-2, LRRC14, GPANK1, C6orf47, C2orf68, SEPTIN9, SPHK1, MIR4728, GGNBP2, RTKN, PSD,
LINC02482, HEXIM2, NDUFB10, ATXN1, PRPSAP1, MYO19, ZCCHC3, LINC01431, SNORA50C, FBXO31, SNORD104, IRF2BP1, SNHG25, PLA2G15, SP5, GPAA1, ROCK2, RGL2, MIR6834, WDR46, LINC01124, FBXL15, PFDN6, C6orf47-AS1, H4C2,
WDR90, GZF1, RPL3L, PIGW, MGAT2, RPL36AL, GAPLINC, SNORD96A, SYVN1, NXT1, SNORD95, NEAT1, MIR6873, VAMP8, GGCX, RNU4-1, RNU4-2, EFNA1, MCRIP2, LY6G5B, BORCS6, KDM6B, FOXA3, MIR6847, METTL26,
MIR5188, CCDC51, ATRIP, TMA7, C20orf96, SYMPK, H2AX, BHLHE40-AS1, ORC6, VPS35, LY6G6C, KHK, PNPLA2, BHLHE40, VKORC1, ABCB6, BCKDK, EXOSC4, UBC, NOXO1, LINC00880, GFER, CMIP, NEU1, TOB1,
TCP1, MRPL18, CRACR2B, SYNJ2, ARMC5, EMILIN1, PA2G4, H2BC8, CUEDC2, TXNDC11, MPC1, SMAD3, TM4SF5, MIR4651, DNAAF2, LAMA5, H2AC8, BAG6, C2CD2L, RACK1, SOX12, TOB1-AS1, SNORD3J, AXIN2, SPATA2L,
APOM, MRFAP1L1, LINC01273, SNORA52, SDC1, TPX2, PRDX2, OST4, FLAD1, HMBS, ATAT1, HSD17B8, CD151, SAP25, POLR2E, XBP1, RPS19BP1, WDR74, RNU2-2, PIDD1, TMEM72-AS1, RPLP2, REPIN1, GPX4, SIRT4,
SERPINF1, LENEP, SNORA29, COASY, RASSF4, RXRB, PGAP3, TRIR, BLOC1S4, SLC39A7, ABHD14A-ACY1, PCBP4, STX5, PRSS53, HNRNPF, HSPA1A, ABCF1, ZFP36L2, MPIG6B, ANKZF1, ATG9A, INHBE, RPL41, PKLR, MYADML2,
TNPO2, ZNF668, GET3, CEP95, ZNF646, MIR4258, HSPA1L, ACY1, ESRP2, ABHD14B, GLTPD2, MIR636, AP4M1, RNY4P10, CTSW, MIR219A1, CKS1B, FIBP, VMO1, MFSD11, SHC1, EFEMP2, AGFG2, SRSF2, LINC01126,
MCM7, SYNGR3, RNU6-927P, CEBPB, ZNF503, RING1, MALAT1, NCOA4, SLC16A5, SYNJ2-IT1, ABHD14A, MDM2, ZC3H10, CCDC85B, ESYT1, NDUFS7, RNF43, SNORD22, MILIP, ZBTB7B, GAPDH, ZNF503-AS2, MAFG, PSMA7, LRRC25,
LTO1, RNASEH2A, SNORD30, ZNF775, SS18L1, ACP2, MIR106B, MIR21, MIR93, ATP5F1B, AP3D1, MIR25, TGFB1I1, ERBB3, MIR146B, SNORD28, CEBPB-AS1, ZMIZ1, RHOT2, SNORD59A, DDX5, NR1H3, PPP1R10, SNORD27, DOT1L,
RPS21, ZFP36L1, MRPS18B, MIR5047, ZMIZ1-AS1, PCNA, CDS2, SNORD26, MAZ, DUS1L, MLX, ATF4, CLK2, SNORD25, MIR3064, HSD17B1, H4C1, SNHG1, CATSPERH, JUNB, SLC3A2, VPS51, RNU6-384P, LINC01770, COX19,
STC2, HCN3, METTL23, JMJD6, LRRC24, POLR2L, VWA1, DIDO1, AGBL5-IT1, RTN2, COPS6, TMEM278, GID8, VASP, SLC50A1, TRIM47, SNORA20, TSPAN4, ANKRD65, CFL1, TMEM88, BAZ2A, GLI1, IER2, STX10,
TAPBP, DSP, VPS9D1-AS1, ZNF764, PYCR1, ANKMY1, ANXA9, SPG7, TGIF2-RAB5IF, TGIF2, LY6G6D, ADAP1, B3GALT4, DLGAP4-AS1, RNPEPL1, FDPS, PLCD3, MSRB1, CARHSP1, MIR647, SPATS2L, ANKRD11, RNU6-450P, SECISBP2, ATG2A,
PCBP1, PPP2R5B, ANKRD40, LY6G6E, POLG2, CTDSPL, MATCAP1, ITGA9-AS1, KAT8, H3C1, NOL3, TRAF2, GABARAP, DENND4A, ACBD4, LSM2, DPAGT1, MINDY1, PLXNB1, MUS81, PRUNE1, MRPL20, C8orf82, CISD3, CYB5D1,
ZNF276, PRRT2, VEGFA, CCDC9, MIR191, MIR425, NDUFAF3, ZNF747, HMGN4, RNA5SP440, VPS9D1, SPAG7, CCDC163, FOXK2, MMACHC, RN7SL657P, MDC1-AS1, PPM1N, GAMT, PHF23, HSF4, DALRD3, MIR1914, RNU6-118P, ARID1A,
DHCR24, MIR6864, MLLT6, CERS2, WFIKKN1, MIR6865, ARMC7, AGBL5-AS1, AHNAK, HCG20, LY6G6F, MLXIPL, ERCC1, CCNL1, ETV2, RBM42, SLC22A31, STK16, GLB1L, ABHD16A, RPLP1, NAT9, MIR4726, ZNF629, SNORD42B,
SNORD4A, SNORD42A, SNORD4B, NEK8, MIR4734, PRDX1, VPS11, SLC38A12, ZNF3, RPL23A, ZBTB22, LY6G5C, STK40, ELP5, MIR4646, PFAS, SOS2, HAGH, RBCK1, CTDNEP1, VPS52, ZBTB2, SEH1L, RPS18, FAHD1,
RAB34, ZNRF3, RHBDL1, SPAG4, CTC1, TUBB3, EIF2B4, SNX17, CLDN15, TUBB2A, SIRT7, LINC02166, ETFB, WNK4, DUSP28, ZNF688, PSMB6, TMEM230, RPS29, ERBB2, DHX16, MIR3153, POR, DVL2, EDF1,
PRCC, PAGR1, ZNF487, NXF1, ALAD, NQO2, LINC01011, HYCC2, RHBDF2, NDUFB3, ERN1, CYP2W1, NAGLU, SDC4, KCTD2, MIR4479, TLCD1, THAP11, LRR1, TRADD, SOD2-OT1, GPT2, FBXL8, SPESP1, MIR6773,
COX6B1, PLOD3, CKS2, CFAP119, RNU6-1088P, C3, SLC17A9, WDR6, VPS28, HSP90AB1, SLC35D2, MED11, COA3, CNTD1, MAN1A1, ZNHIT1, RNU6-362P, ATP5PD, EXOC3L1, ANP32A, CSNK1D, H3C6, MIR5684, RN7SL573P, ALDH4A1,
NAB2, TRIB3, CCNL2, DLGAP1-AS1, BCL6, GTF3C2, NOL7, PPP1R18, H1-1, RNF40, GPS1, RFNG, ZNF768, MHENCR, COL11A2, SNORD19, SNORD19B, SNORD69, DAZAP1, NAA40, PBRM1, CLDND2, SPCS1, MIF4GD, GMEB2,
MRPL40, PCIF1, MIR1915HG, NEMP1, MIR6893, C1QTNF1-AS1, SGK2, ATAD2, P4HB, MRPL24, APOB, SIX4, TNRC18, MIR6749, STOML2, LINC01132, DYNLT4, PLK3, PSME3, NRM, MIR6781, KLF16, TMEM107, GLT8D1, ZFPL1,
CUL7, CTDSP1, CASC3, FTL, BECN1, STX4, CDCA5, PROCA1, CAPN10-DT, TONSL-AS1, NTAQ1, CAPN10, NUTF2, PRICKLE4, HDGF, MRPL2, SERPINE1, GFUS, ACAT2, DLGAP1-AS2, NFKB2, STUB1, TGFBR2, MIR1915, E2F4,
SLC2A4RG, SNORA48, BTBD19, PTTG1IP, KIAA0232, MIR6514, EIF4A1, DHRS3, EIF4EBP1, DPM3, TOMM6, KLF9, MIR877, LIME1, TMEM223, FRS3, MC1R, CENPT, MIR26B, SNORD10, MRPL58, SLC5A2, CDC42EP4, SLC25A22, TRIM52,
ELOVL1, ARHGDIA, MIR6791, CTSB, SCAMP3, TRIM52-AS1, RALY, RALY-AS1, SNORA67, ADAMTSL4-AS1, RN7SL600P, MADD, H1-6, TFAP4, IPO7, MCL1, CRCP, EIF1, MIR324, ZSWIM8, CXCL16, ZMYND15, C1QTNF1, KMT2B, LUC7L3,
PCBP1-AS1, GPR108, PXDC1, MIR6750, TREX1, IL17RC, APOC3, C9orf43, CDH15, ZBTB35, CD68, TRIP10, MVP, TONSL, PSMC3IP, EPOP, STAU1, LSM10, RNU6-850P, DLG4, MIR6737, IMPDH2, VPS25, CRTC2, COX4I2,
LBX2-AS1, RNU6-1206P, DAXX, MIR6748, CREB3L4, DCAF6, RN7SL473P, RN7SL3, SNORD41, RNU6-1262P, POLE3, DDX50, RNU6-882P, PCYT2, PHF10, WWC2, ZFAND2B, ZBTB48, PEDS1, WWC2-AS2, RN7SL2, PEDS1-UBE2V1, MPC2, NEMF, SLC39A1,
RCOR2, NPB, PPT2-EGFL8, PANO1, NDUFA2, MRPL51, MIR3655, NKG7, ALYREF, GLYCTK, TMEM179B, PNLDC1, MIR6886, NARF, MIR6734, PCM1, HIRA, LYPLA2, PPT2, IK, SCARNA10, PIGO, NCAPD2, B4GALT2, SLC25A30,
LBX2, ANAPC11, PRRT1, WDR82, CHCHD1, PCGF2, ATP6V0B, NRSN2, CDKN1A, DCTPP1, C22orf39, TOM1, SURF4, TMEM52, GALE, TMEM51-AS1, TMEM51, STPG3-AS1, STPG3, TUBA4B, SLC25A30-AS1, ZNF837, EPHA2, NELFB, PPP1R16A,
STKLD1, GPR62, NRSN2-AS1, CLDN7, MAT2A, MIR6747, PANDAR, SSTR5, SLC25A19, SSTR5-AS1, HYOU1, RNU2-23P, MRPS23, SPAG9, ZNF513, OGFR-AS1, PYCR3, CIMIP2A, ZNF843, LRMDA, VMA22, TMEM184A, SPIRE2, IMP4, CDKN2C,
GNL3, OGFR, CAMTA2, PIEZO1, MIR194-2HG, PFN1, FOSL1, H4C3, CDK6, CRELD1, CDK10, ZNF598, FOXH1, SLC12A9-AS1, NPW, BTF3L4, TXNDC12, B3GNT9, FAF1, MIR1290, CALML6, ACADVL, VARS1, LINC01970, PYGO2,
APOA4, HCG11, SERPINA3, FBXO24, EGFL8, TBCD, HM13-AS1, SNORD118, PRM1, BAX, RPS5, MPDU1, PRM2, ADM, ENO3, SURF1, DCAF11, EIF4B, SURF2, MIR4754, HADHA, C19orf73, PPFIA3, RN7SL470P, ATOSB,
MIR612, ZSCAN2, POLR2H, NARF-IT1, CLCN2, JMJD8, NRL, PSMB3, TESK2, SLC39A4, GAL3ST2, FANCA, FGL1, THPO, MAFK, FOSB, ZNF335, DPH2, CCND1, RNU6-495P, RIN1, RPL29, APOLD1, CNPPD1, FIS1,
CYBC1, AIFM2, SH3GL1, TUBB4B, HADHB, MIR4647, DLEU2, CDC20, MIR6721, BEST2, KIF22, RPLP0, ABHD17A, PXN-AS1, GRPEL1, GGA3, RANGAP1, DRAIC, ASB16-AS1, TMUB2, AEN, EIF6, CGREF1, AGPAT1, HDAC5,
SACK1C-AS1, C9orf50, AMBP, TYSND1, SYS1, RNF5, SIX5, FN3K, COL18A1-AS1, MIR194-2, UBR3, FKBP14, ZNF778, RNA5SP479, TXNDC12-AS1, TMCO6, CHAF1A, PRM3, PLEKHA8, MIR192, MBNL1-AS1, KLC4, DM1-AS, ZNF785, MRPS7,
MAD2L1BP, RN7SL416P, APOA1-AS, TRIB1, C11orf98, CSKMT, GPHA2, CDC42EP1, SNORA57, INTS5, ALG12, SNORA80B, METTL5, MIR6833, GTPBP2, TTC9C, RRBP1, WBP2, RN7SKP16, PTPN11, ZNF446, LINC01191, HNRNPUL2-BSCL2, SKI, PBX2,
AGER, SEPHS2, PLIN3, ODC1, HNRNPUL2, HS1BP3-IT1, PRRT3-AS1, CD248, NARF-AS1, SLC2A4, ANKRD39, ANKRD23, RETREG2, LRP1, PTPN18, LINC02138, CNBP, PROX1-AS1, TPD52L2, SYS1-DBNDD2, TLE3, SCARB1, LIN7B, TOR4A, C10orf95-AS1,
RBM14-RBM4, RPL6, TSEN54, RBM14, MNAT1, C19orf25, AFMID, TK1, CRELD2, CASKIN2, RNU6-1337P, MIR135A1, RN7SL403P, GCN1, PRPF8, C1QTNF8, SIVA1, SAPCD1, LZTR1, RNU4-27P, PCYOX1, PPAT, CHRD, PAICS, SACK1C,
MIRLET7G, SNORD36C, ARHGAP45, AMPD3, DENND4B, AGBL5, SNORD36A, ZNF34, TRIP6, PFDN5, CANT1, MSMB, RNU6-502P, AP4B1, RNU6-1128P, DCLRE1B, HR, RNU6-866P, PLEKHJ1, ATAD3C, MRPL12, SBF2, SNORD36B, IGFALS, MIR6875,
ISY1, SLC25A10, SF3A2, DDB2, TNP2, ISY1-RAB43, BEST4, RN7SL219P, PTOV1-AS2, LRCH4, CDT1, ZC3H7B, CIAO1, RNU4-39P, REEP4, TMEM127, SNORA80C, RN7SL809P, EEF1G, SNORD24, ABI2, AP1AR, LSM14B, DCAF13, TNFAIP3,
CNPY4, SLC25A32, MAN2C1, PHF13, C9orf85, APOA1, SMCHD1, ZNF623, P3H4, SLC16A1-AS1, IFFO1, MBTD1, TTC13, FKBP10, PHYHIPL, UTP18, MAMDC4, CAMK2D, SFT2D3, CDKN1B, MKKS, TMEM69, ARV1, ABHD17B, ZRANB3,
R3HDM1, MARS1, MRPL4, CNNM2, MIR6789, SEPTIN1, GPHN, AKAP1, ZFTRAF1, KIFC2, SPSB3, ISG20L2, SLC49A4, TAF6, AOC2, LINC02585, ACAD11, ACBD5, BMF-AS1, MNT, ZFAND5, YAP1, UTRN, MYG1, SLX4IP,
HSPA4, PRP4K, LGR5, SMC3, FOXP4, MEIS2, CELSR3, RPL7A, MIR6850, UQCC3, HSPBAP1, GPBP1L1, PDE8A, KIF20B, FOXN2, PITHD1, INHBC, RUSC1, MED22, STK35, SCAF11, KLF10, RNF208, C10orf95, EHD1,
SLC16A1, ELOA-AS1, RN7SL693P, PARN, BFAR, RN7SL395P, RSPH9, TMEM14C, WDR55, ARID3A, RPL8, METTL25B, RRP36, PRSS8, NTMT1, SLC35B2, ID2, FBXW9, MIR4730, IMMT, SNTB1, MIR4749, H2BC17, HAUS5, PPM1G,
GPSM3, DTYMK, ELMO3, SCAF1, RNA5SP473, MIR7-2, H2AC17, CAHM, QKI, RN7SL391P, H3C12, PLD1, ABHD1, ZNF497, SOS1, MYO1B, DDX56, TSPAN8, IFT52, ENDOV, SLC34A3, TMED4, SUPT4H1, LMO4, KAZALD1,
SNRPG, SLC44A4, SRRT, CYSRT1, COG1, GANAB, KLHL21, PPP6R1, APEX1, RASSF1-AS1, CP, CCDC97, FKBPL, OSGEP, REX1BD, PHPT1, ID2-AS1, FOXP4-AS1, MIR4316, UBL7, UBL7-DT, DUSP6, VIL1, PTOV1-AS1, PCGF1,
MXRA7, JADE1, RNU6-45P, TNFRSF1A, ATXN7L3, MRGBP, LBHD1, CCL20, SAPCD1-AS1, SLC1A5, ENTREP3, BRD10, ABHD16B, SLC25A39, MIR4665, TCIRG1, SLC39A14, MYL12A, WDR24, COL9A3, MIR1227, LAMA5-AS1, EEF1D, OPLAH, IDI1,
WDR37, RNF224, IFFO2, TACC3, PTOV1, TMEM129, TAF6L, MIR6743, IGF2BP3, KIZ, HK2, HS3ST3B1, ZHX2, HFE, COMMD3-BMI1, SLC25A11, ASB6, RIC8A, BET1L, CILK1, GAS2, LTBR, MOGAT3, HES1, PRRT3,
ZNF22, CCDC24, RRAS, SH3BP2, GLYCTK-AS1, SLCO4A1, ZDHHC7, AP5S1, RNU7-26P, ZNF771, MIR3605, IFI35, RNF167, TUBA1B, COMMD3, PER2, FANCF, ING5, RMDN2, MRPL35, RPL27, NT5C, CCNB1IP1, AIFM3, CPSF1,
TIGD5, ZNF324, MIR4779, ACTN4, LASP1, CHMP4C, POLR1E, PLIN5, HDHD3, IL17RE, PCK2, AMH, PNMT, ZFAND1, PLEKHB2, MYPOP, BMF, AFG3L2, AGXT, HMMR, TSNAXIP1, RRAGC, STAT6, NUDCD2, MSL2,
TRAPPC9, RNU6-131P, ZNF22-AS1, LRG1, UQCC4, RNU6-971P, FKBP1B, ZNF48, NDOR1, WDCP, RANBP10, TMEM51-AS2, TMEM203, GNB1L, JTB, CABLES1, RTL10, ATF6B, THAP7-AS1, RNU6-97P, BRIX1, ZBTB32, MED8, ACTB, ASXL1,
THAP7, RNU5E-6P, COX8A, TUSC2, SZT2, TBC1D22A, COLGALT2, C21orf58, ASB16, MIR301B, OSGIN1, MGRN1, MIR4321, PCNT, MIR3128, HROB, SENP3-EIF4A1, SLCO4A1-AS1, MIR130B, DHX8, SLC38A3, APOC1, SLC7A5, ERRFI1, MIEF1,
KIF12, QTRT1, SLC16A6, BRMS1, PCMT1, RAVER1, C6orf120, MIR1179, PSMG3-AS1, NUP43, REEP6, PCSK4, VPS26C, ELK4, RNU6-571P, SCO2, GRAMD1A, MIR328, WDR27, H4C11, SRF, RASSF1, LINC01730, MIR4691, DND1,
IFT74-AS1, AHCYL2
